# YSCCC

Organism: Homo sapiens
Source: Enrichr library DepMap CRISPR GeneDependency CellLines 2023
Set type: genes whose CRISPR knockout reduces the fitness of a cancer cell line
Resource: https://depmap.org/

Genes (452):
LRRC71 CEBPB SLC5A3 POLG ENTREP3 SMCHD1 CSKMT SEZ6 GP6 RPE65 STXBP3 MRPL46 KRT4 SPINT1 ATP5PF BRD2 TLN1 AP3B1 CYC1 PRKRIP1 DHX30 PDS5A RANBP3 CNOT9 EPOP
NARS2 RAB6A ZNF524 SSBP3 MAEA GLRX3 SETD2 TUBB4B ARID4B KCNJ9 ATOSA EMC4 TYRO3 KIFBP TRAF2 STEEP1 DIPK1A VPS16 INTS10 OR4K1 NASP HOXD13 LYSMD1 GSTM4 PNISR
ARL4D CD276 COA3 BSG MRPL24 EP300 SCAF11 LST1 NUDT17 GAS2L2 COX10 UBE2H SZT2 UBA5 NDUFA2 CCDC6 SLF2 UNC50 MRPS27 VPS54 PPP4R3A CIT RELA NDUFB4 ZNF730
SAP130 COG4 TMSB10 CSDE1 MRPS31 EED NME2 TMX2 NUP58 PGP CTAGE9 FAF2 EHMT2 NSMCE2 OR4N2 NDUFB11 AGAP2 PIK3CA ATP6V0A1 GPATCH1 FPGS AHCYL1 MPV17L2 H2AC7 EIF5B
SLF1 KRTAP4-3 TBL1XR1 COXFA4 SLC39A10 MRPL23 NAA30 ELF3 CCS NDUFB8 HAPSTR1 SLC7A5 MARCHF5 CS NUTM2A THRAP3 KRABD5 EPC1 FLII COG5 ZMYM4 GNAQ HK2 DROSHA ASB6
SEPHS2 VPS53 FOXK1 SLC31A1 CARM1 SUGP2 NSMCE4A IDH3A NFIA BECN1 WDR20 ATP5ME SCYL1 WAPL FAM229A BIRC6 TRIP12 THAP12 UMPS LENG8 RMND5A CTSK GMNN KMT2D COX8A
MMADHC NPEPPS MRPS9 FASTKD5 FIS1 STX4 VPS29 TRUB1 YTHDF2 BRCA2 OR7G3 CCDC51 NCKAP1 STIP1 RICTOR MICOS10 PYURF OVGP1 HSF1 CNIH4 SUZ12 PPIP5K1 ENO1 CARS2 BET1
TLE3 COX18 SSR3 IMMT CUL4B SLC25A28 JMJD6 ZC3H13 VEZF1 PRRC2A FOSL2 TRIM61 HIGD2A ADAMTSL4 UAP1 GBA1 METTL15 YIPF3 PRORP SHLD1 CUL2 ITGAV CBX1 TMEM97 HOXC10
BARD1 TOR1AIP2 NAMPT TWF1 WDR44 ZNF658 EXOC2 KIF22 PSTK UBA6 AP3M1 VPS36 MGAT2 NUP35 PIGH RAB7A TEDC2 NSMCE1 WDR48 PSMF1 CNOT2 MRPS28 MT1X BNIP3 MBTD1
DUXA PEX1 AMY2A NDUFV2 SLC35D2 GOLGA7 MZT2A ATXN10 FKBP1A PIK3R4 WASHC3 MRPS26 SCG5 ZNF143 NDUFAF3 CHKA SHISA7 PTMS PITRM1 LIN54 MSL1 DPY19L2 SLC16A1 EFR3A SLC2A1
RUNX2 COASY MT2A TMEM230 HARS2 PPP2R2A SLC25A51 INHBE RARS2 EARS2 PARS2 EEFSEC ZNF217 BCL9 OR6C6 ASPM ASF1A KDM8 HSP90AA1 ATP7A NDUFA8 DRAP1 RCOR2 PRUNE1 WDR26
SLC44A3 UBR5 BTAF1 PPM1J TRAPPC13 ZNF581 COG2 WAC MIB1 SCNM1 ANKRD11 POTEH TIPRL COX4I1 VPS52 HNRNPA0 CNTNAP3B GNA13 RBM27 SMARCA2 RBSN CSH2 ENSA JAZF1 NDUFB6
FERMT2 TPH2 TAFAZZIN MRPL48 ZFP36L1 PDE12 TEKT2 LGALS9 PGM3 RBM10 SLC3A2 NAA35 SETDB1 AKT2 MRPL50 IMPDH2 ZNF511 MIPEP EDC4 STARD7 LAMTOR4 SMAGP ZRANB2 HEXIM1 BOLA3
POLR2M RBM15 MAPKAP1 GRHL2 ARID2 RAD54L2 CLPP TLCD1 KIAA1143 DDN MYBL2 UBIAD1 NDUFS1 STRC MTRFR MRPS18B CIRSR NFAT5 BLTP2 SLC39A6 UBE2V1 BRAT1 POLR3D TOX4 CYB561D1
STAG2 H2AC25 P3H1 BRCA1 KNTC1 RCC1L VWCE POLR1D RIC8A UXS1 RGP1 HIKESHI POM121 PDCL ADSS2 SLC38A2 NFATC2IP ILK PRKCI H2BC26 CLPX CCDC88B COG7 UBE2S RUSC1
MRPS7 UFM1 XRCC1 MAIP1 MIMS1 RMND1 EXOC4 TCERG1 RPUSD4 CEPT1 RBM12 NCOA4 SLC4A7 WDR73 MRPS35 ASCC3 ZNF687 NDUFA5 C3orf38 TEFM UBE2A CASC3 MTRF1L TRMT10C CHD8
AARS2 CIC RB1CC1 ZFC3H1 NFKBIE OTUD5 AMBRA1 PHF12 CDC25B ZNF638 PKN2 TRAPPC2L TMCO6 MEMO1 GGNBP2 ZFR PTP4A2 MEAF6 ATXN7L3 NAF1 GJA3 IPPK RBM33 WDTC1 FUBP1
QRSL1 POGZ RAB35 BAP1 METTL17 CTDNEP1 DLST UQCRQ CWC25 BRMS1 ATXN7L3B KRT33A LSM14A FAM50A PRDM10 ZNF593 NDUFA6 LUC7L2 TKT KCTD10 ATP23 RFK ATF7IP MRPL16 C1QBP
COX6B1 ANKRD17
